Seizures, Focal
Homo sapiens, Enrichr library DisGeNET

Set type: genes associated with a disease
Resource: https://www.disgenet.org

Genes (128):
- SLC17A7 (solute carrier family 17 member 7)
- ABCC2 (ATP binding cassette subfamily C member 2)
- IL1B (interleukin 1 beta)
- GABRA5 (gamma-aminobutyric acid type A receptor subunit alpha5)
- DRD2 (dopamine receptor D2)
- OXT (oxytocin/neurophysin I prepropeptide)
- SST (somatostatin)
- NOS2 (nitric oxide synthase 2)
- PVALB (parvalbumin)
- SCN8A (sodium voltage-gated channel alpha subunit 8)
- SLC6A2 (solute carrier family 6 member 2)
- BACE1 (beta-secretase 1)
- TSC2 (TSC complex subunit 2)
- SZT2 (SZT2 subunit of KICSTOR complex)
- PDYN (prodynorphin)
- RBFOX1 (RNA binding fox-1 homolog 1)
- CHRM1 (cholinergic receptor muscarinic 1)
- DRD1 (dopamine receptor D1)
- GRIN1 (glutamate ionotropic receptor NMDA type subunit 1)
- ADRA2B (adrenoceptor alpha 2B)
- CCK (cholecystokinin)
- HTR1B (5-hydroxytryptamine receptor 1B)
- GAMT (guanidinoacetate N-methyltransferase)
- ATP7A (ATPase copper transporting alpha)
- PNKP (polynucleotide kinase 3'-phosphatase)
- BDNF (brain derived neurotrophic factor)
- KCNT1 (potassium sodium-activated channel subfamily T member 1)
- SIGMAR1 (sigma receptor chaperone 1)
- ACHE (acetylcholinesterase (Yt blood group))
- OPRM1 (opioid receptor mu 1)
- SLC12A5 (solute carrier family 12 member 5)
- ADORA2A (adenosine A2a receptor)
- CLU (clusterin)
- SYN1 (synapsin I)
- IDH2 (isocitrate dehydrogenase (NADP(+)) 2)
- FOS (Fos proto-oncogene, AP-1 transcription factor subunit)
- ADK (adenosine kinase)
- CHRNA4 (cholinergic receptor nicotinic alpha 4 subunit)
- CHRNA7 (cholinergic receptor nicotinic alpha 7 subunit)
- PAM (peptidylglycine alpha-amidating monooxygenase)
- CHRNA5 (cholinergic receptor nicotinic alpha 5 subunit)
- CYP11A1 (cytochrome P450 family 11 subfamily A member 1)
- NRP2 (neuropilin 2)
- ABCB1 (ATP binding cassette subfamily B member 1)
- LETM1 (leucine zipper and EF-hand containing transmembrane protein 1)
- LEP (leptin)
- CHRNB4 (cholinergic receptor nicotinic beta 4 subunit)
- CAT (catalase)
- GNB3 (G protein subunit beta 3)
- GAL (galanin and GMAP prepropeptide)
- FOXG1 (forkhead box G1)
- NPY (neuropeptide Y)
- PRKCD (protein kinase C delta)
- IFNB1 (interferon beta 1)
- GRIN2A (glutamate ionotropic receptor NMDA type subunit 2A)
- REST (RE1 silencing transcription factor)
- GABRG2 (gamma-aminobutyric acid type A receptor subunit gamma2)
- CHAT (choline O-acetyltransferase)
- IMPA1 (inositol monophosphatase 1)
- MT3 (metallothionein 3)
- PRRT2 (proline rich transmembrane protein 2)
- KCND3 (potassium voltage-gated channel subfamily D member 3)
- CNNM2 (cyclin and CBS domain divalent metal cation transport mediator 2)
- FGF2 (fibroblast growth factor 2)
- HTR1A (5-hydroxytryptamine receptor 1A)
- KCNQ2 (potassium voltage-gated channel subfamily Q member 2)
- SCN2A (sodium voltage-gated channel alpha subunit 2)
- DYNC1H1 (dynein cytoplasmic 1 heavy chain 1)
- KCNJ11 (potassium inwardly rectifying channel subfamily J member 11)
- AGT (angiotensinogen)
- LGI1 (leucine rich glioma inactivated 1)
- ALAD (aminolevulinate dehydratase)
- CYP26C1 (cytochrome P450 family 26 subfamily C member 1)
- SLC1A1 (solute carrier family 1 member 1)
- TBC1D24 (TBC1 domain family member 24)
- CTNND2 (catenin delta 2)
- KCNQ3 (potassium voltage-gated channel subfamily Q member 3)
- PTGS2 (prostaglandin-endoperoxide synthase 2)
- OPRK1 (opioid receptor kappa 1)
- SCN9A (sodium voltage-gated channel alpha subunit 9)
- FAAH (fatty acid amide hydrolase)
- ALPL (alkaline phosphatase, biomineralization associated)
- SLC2A1 (solute carrier family 2 member 1)
- GRIK1 (glutamate ionotropic receptor kainate type subunit 1)
- SSTR2 (somatostatin receptor 2)
- POLG (DNA polymerase gamma, catalytic subunit)
- SRPX2 (sushi repeat containing protein X-linked 2)
- SYN2 (synapsin II)
- ABAT (4-aminobutyrate aminotransferase)
- CNTN2 (contactin 2)
- FLNA (filamin A)
- PCDH19 (protocadherin 19)
- MBOAT7 (membrane bound acylglycerophosphatidylinositol O-acyltransferase MBOAT7)
- KCNA2 (potassium voltage-gated channel subfamily A member 2)
- NGFR (nerve growth factor receptor)
- INS (insulin)
- DRD3 (dopamine receptor D3)
- CNR1 (cannabinoid receptor 1)
- TRH (thyrotropin releasing hormone)
- SLC6A1 (solute carrier family 6 member 1)
- SLC8A1 (solute carrier family 8 member A1)
- NGF (nerve growth factor)
- POMC (proopiomelanocortin)
- GHRL (ghrelin and obestatin prepropeptide)
- IL6 (interleukin 6)
- TCF4 (transcription factor 4)
- SLC30A1 (solute carrier family 30 member 1)
- MIB1 (MIB E3 ubiquitin protein ligase 1)
- CRH (corticotropin releasing hormone)
- GAD2 (glutamate decarboxylase 2)
- SOD2 (superoxide dismutase 2)
- ACAT1 (acetyl-CoA acetyltransferase 1)
- APEX1 (apurinic/apyrimidinic endodeoxyribonuclease 1)
- PLCB1 (phospholipase C beta 1)
- HCN1 (hyperpolarization activated cyclic nucleotide gated potassium channel 1)
- SLC8A3 (solute carrier family 8 member A3)
- PLPPR1 (phospholipid phosphatase related 1)
- APOE (apolipoprotein E)
- PIGM (phosphatidylinositol glycan anchor biosynthesis class M)
- CDKL5 (cyclin dependent kinase like 5)
- NOS1 (nitric oxide synthase 1)
- SCN1A (sodium voltage-gated channel alpha subunit 1)
- CHRNA3 (cholinergic receptor nicotinic alpha 3 subunit)
- MECP2 (methyl-CpG binding protein 2)
- BCHE (butyrylcholinesterase)
- TSC1 (TSC complex subunit 1)
- MPDZ (multiple PDZ domain crumbs cell polarity complex component)
- ADRA1B (adrenoceptor alpha 1B)
